# RENI syndrome

Organism: Caenorhabditis elegans
Source: Alliance of Genome Resources disease annotations
Evidence codes: IEA electronic annotation

A familial nephrotic syndrome that has material basis in autosomal recessive inheritance of homozygous or compound heterozygous mutation in the sphingosine-1-phosphate lyase 1 (SGPL1) gene on chromosome 10q21.

Associated genes (3):
- spl-1 (Sphingosine-1-phosphate lyase): implicated via orthology, IEA based on SGPL1 (Hsa)
- spl-2 (sphinganine-1-phosphate aldolase): implicated via orthology, IEA based on SGPL1 (Hsa)
- spl-3 (sphinganine-1-phosphate aldolase): implicated via orthology, IEA based on SGPL1 (Hsa)

Identifier: DOID:0080265
Synonyms: nephrotic syndrome 14; nephrotic syndrome type 14; NPHS14; sphingosine phosphate lyase insufficiency syndrome; SPLIS
Parent terms: is a autosomal recessive disease; is a familial nephrotic syndrome
